TBL1X (transducin beta like 1 X-linked)
Homo sapiens, RegNetwork

Targets (14):
- APC (APC regulator of Wnt signaling pathway)
- APC2 (APC regulator of Wnt signaling pathway 2)
- CORO2A (coronin 2A)
- CTNNB1 (catenin beta 1)
- GPS2 (G protein pathway suppressor 2)
- H2BC21 (H2B clustered histone 21)
- H4C1 (H4 clustered histone 1)
- H4C14 (H4 clustered histone 14)
- HDAC3 (histone deacetylase 3)
- MYC (MYC proto-oncogene, bHLH transcription factor)
- NCOR1 (nuclear receptor corepressor 1)
- NCOR2 (nuclear receptor corepressor 2)
- SKP1 (S-phase kinase associated protein 1)
- TBL1XR1 (TBL1X/Y related 1)
